Organism: Homo sapiens
Source: MSigDB 2026.2.Hs, GO molecular function

Members (6):
- FLAD1 (flavin adenine dinucleotide synthetase 1)
- NUDT12 (nudix hydrolase 12)
- NUDT13 (nudix hydrolase 13)
- NUDT17 (nudix hydrolase 17)
- NUDT6 (nudix hydrolase 6)
- SELENOO (selenoprotein O)

Gene list: GOMF_NADH_PYROPHOSPHATASE_ACTIVITY
NADH pyrophosphatase activity
Exact source: GO:0035529
